Organism: Gallus gallus
Source: Gene Ontology annotations
Aspect: cellular component
Evidence codes: IBA biological aspect of ancestor; IEA electronic annotation

Genes annotated directly (2):
- POLG: part of, IEA; IBA
- POLG2: part of, IBA; IEA

GO term: gamma DNA polymerase complex
A DNA polymerase complex consisting of a large subunit, responsible for the catalytic activities, and a small accessory subunit. Functions in the replication and repair of mitochondrial DNA.
Identifier: GO:0005760
Parent terms: is a DNA polymerase complex; is a mitochondrial protein-containing complex; part of mitochondrial matrix
